Organism: Homo sapiens
Source: GenCC gene-disease validity submissions

Genes (1):
- CREBBP (CREB binding lysine acetyltransferase): definitive (autosomal dominant, Ambry Genetics); strong (autosomal dominant, Labcorp Genetics (formerly Invitae)) PMID:600140 PMID:7630403; definitive (autosomal dominant, G2P) PMID:7630403 PMID:11331617; supportive (autosomal dominant, Orphanet) PMID:20301699

Disease: Rubinstein-Taybi syndrome due to CREBBP mutations
Identifier: MONDO:0008393
